Ca2+ Overload in Muscular Dystrophies
Homo sapiens, Enrichr library Elsevier Pathway Collection

Set type: genes taking part in a curated pathway
Resource: http://www.transgene.ru/disease-pathways/

Genes (25):
AKT1, ATP2A2, CACNA1S, CAV3, CMD1F, FOXO1, JUN, MAPK3, MEF2C, MYOD1, MYOG, NEB, NFATC1, PDPK1, PTK2, PVALB, RAC1, SCN4A, SLC8A1, SRC, SRL, TRPC1, TRPV2, TTN, UTRN
